# resistance to chemicals: increased (crystal violet)

Organism: Saccharomyces cerevisiae S288C
Source: Saccharomyces Genome Database phenotype annotations

Genes whose perturbation gives this phenotype (2):
- AQR1 (Aqr1p): overexpression, classical genetics PMID:11922628
- AZR1 (azole transporter): overexpression, classical genetics, slight increase in resistance PMID:11113970

Parent terms: is a resistance to chemicals: increased
